Relations of Homo sapiens HDAC10 in curated interaction databases, through Pathway Commons

HDAC10 interacts with AAR2 (BioGRID) [PMID 28515276]; ABHD14A (IntAct/BioGRID) [PMID 28514442, 33961781]; APBB2 (IntAct) [PMID 32814053]; ATF3 (BioGRID) [PMID 22989952]; ATXN3 (IntAct) [PMID 32814053]; COPB1 (IntAct/BioGRID) [PMID 23752268]; DNAJA1 (IntAct/BioGRID) [PMID 23752268]; EFTUD2 (BioGRID) [PMID 28515276]; EPHA4 (IntAct/BioGRID) [PMID 28514442, 33961781]; FDFT1 (IntAct/BioGRID) [PMID 23752268]; GNPAT (IntAct/BioGRID) [PMID 28514442]; GPD2 (IntAct/BioGRID) [PMID 28514442]; HDAC2 (IntAct/BioGRID/HPRD) [PMID 11739383]; HDAC3 (IntAct/BioGRID/HPRD) [PMID 11861901]; HSPA8 (BioGRID) [PMID 20032463]; HTT (IntAct) [PMID 32814053]; JDP2 (BioGRID) [PMID 22989952]; LETMD1 (IntAct/BioGRID) [PMID 28514442, 33961781]; MCM2 (BioGRID) [PMID 25963833]; MDC1 (BioGRID) [PMID 14578343]; MTNR1A (IntAct/BioGRID) [PMID 26514267]; MYO10 (BioGRID) [PMID 36861887]; NCOR2 (IntAct/BioGRID/HPRD) [PMID 11739383, 30057199]; NDUFB5 (IntAct/BioGRID) [PMID 28514442, 33961781]; NUDT21 (BioGRID) [PMID 17172643].
HDAC10 interacts with OPTN (IntAct) [PMID 32814053]; P4HA1 (IntAct/BioGRID) [PMID 23752268]; PAPOLA (BioGRID) [PMID 17172643]; PAX3 (BioGRID) [PMID 20032463]; PCBP3 (IntAct/BioGRID) [PMID 28514442, 33961781]; PDIA3 (IntAct/BioGRID) [PMID 23752268]; PEX26 (IntAct) [PMID 32814053]; PI4K2B (IntAct/BioGRID) [PMID 28514442, 33961781]; PIH1D1 (BioGRID) [PMID 28515276]; PPP1CC (BioGRID) [PMID 14670976]; RAC2 (IntAct/BioGRID) [PMID 23752268]; SNCA (IntAct) [PMID 32814053]; SPG7 (IntAct/BioGRID) [PMID 28514442]; TRIM28 (BioGRID) [PMID 20032463]; TRIM54 (IntAct/BioGRID) [PMID 31391242]; TUBB8 (BioGRID) [PMID 33961781]; TXNDC5 (IntAct/BioGRID) [PMID 23752268]; UQCRH (IntAct/BioGRID) [PMID 28514442, 33961781]; ZBTB7B (BioGRID) [PMID 22730529]; ZFPL1 (IntAct/BioGRID) [PMID 28514442, 33961781].
HDAC10 is in a complex with PAX3 (CORUM) [PMID 20032463]; TRIM28 (CORUM) [PMID 20032463].